Organism: Homo sapiens
Source: miEAA, GO Annotations indirect mature

microRNAs (101):
hsa-miR-106a-5p hsa-miR-106b-5p hsa-miR-1178-3p hsa-miR-1184 hsa-miR-1205 hsa-miR-1237-3p hsa-miR-124-3p hsa-miR-1264 hsa-miR-1266-5p hsa-miR-1343-5p hsa-miR-135a-5p hsa-miR-141-5p hsa-miR-142-5p hsa-miR-150-5p hsa-miR-16-5p hsa-miR-17-3p hsa-miR-17-5p hsa-miR-186-3p hsa-miR-203a-3p hsa-miR-204-5p hsa-miR-20a-5p hsa-miR-20b-5p hsa-miR-211-5p hsa-miR-22-3p hsa-miR-24-3p
hsa-miR-2467-3p hsa-miR-302a-3p hsa-miR-302b-3p hsa-miR-302c-3p hsa-miR-302d-3p hsa-miR-302e hsa-miR-3130-3p hsa-miR-3150a-3p hsa-miR-3158-5p hsa-miR-3175 hsa-miR-335-5p hsa-miR-3667-3p hsa-miR-3678-3p hsa-miR-3679-3p hsa-miR-372-3p hsa-miR-373-3p hsa-miR-3934-3p hsa-miR-3934-5p hsa-miR-4251 hsa-miR-4268 hsa-miR-4287 hsa-miR-4303 hsa-miR-4329 hsa-miR-4418 hsa-miR-4448
hsa-miR-4518 hsa-miR-4685-3p hsa-miR-4691-5p hsa-miR-4731-5p hsa-miR-491-5p hsa-miR-5088-3p hsa-miR-5089-5p hsa-miR-509-3-5p hsa-miR-509-5p hsa-miR-512-3p hsa-miR-519d-3p hsa-miR-520a-3p hsa-miR-520b-3p hsa-miR-520c-3p hsa-miR-520d-3p hsa-miR-520e-3p hsa-miR-520g-3p hsa-miR-520h hsa-miR-526b-3p hsa-miR-544a hsa-miR-552-3p hsa-miR-5589-5p hsa-miR-5590-3p hsa-miR-5702 hsa-miR-580-3p
hsa-miR-619-5p hsa-miR-6504-3p hsa-miR-6506-5p hsa-miR-6507-3p hsa-miR-6734-3p hsa-miR-6749-3p hsa-miR-6756-5p hsa-miR-6761-5p hsa-miR-6763-5p hsa-miR-6766-5p hsa-miR-6772-3p hsa-miR-6792-3p hsa-miR-6823-5p hsa-miR-6825-5p hsa-miR-6832-3p hsa-miR-6878-5p hsa-miR-6885-3p hsa-miR-6887-3p hsa-miR-6890-3p hsa-miR-7151-3p hsa-miR-7156-3p hsa-miR-9-5p hsa-miR-92a-2-5p hsa-miR-93-5p hsa-miR-937-5p
hsa-miR-939-5p

microRNA set: serotonin binding (GO:0051378)
